ZNF197 (zinc finger protein 197)
Homo sapiens, ChEA3 tissue library, other lower GI

Content: genes co-expressed with the factor in samples of this tissue

Co-expressed genes (300):
AEBP2, ZNF17, ZNF780B, ZNF180, G2E3, EFCAB7, SCAF11, CARF, NSD3, ALG10B, RBM26, ZNF107, ZFYVE16, CEP85L, ORC2, PAPOLG, HAUS3, ZNF260, HECTD2, GEN1, DNAJB14, ZNF680, MRPL42, CCDC66, ZNF624,
ZNF354C, ZBTB41, ZNF441, CCNT2, PTAR1, ETAA1, TAS2R20, BCLAF1, GNPDA2, MTX3, RBAK, ZMYM1, GTPBP10, CACUL1, N4BP2L2, ZNF43, SMARCAD1, APPL1, TRIM33, SENP6, UBXN7, ZNF493, KLHL7, PHC3, RFX3,
DCAF17, KLHL28, ZDHHC17, ZKSCAN1, SOCS4, ZNF654, PRPF40A, USP33, ZNF24, ZNF799, GPR180, ZNF736, SCAI, MIER1, SLC25A40, DDHD2, TASOR, SUV39H2, EFCAB13, ZNF117, CUL5, CASD1, CTDSPL2, DENND6A, ELMOD2,
RBM41, CNOT7, TMTC3, RPS6KB1, PFN1P2, DPY19L4, MBTD1, PTBP2, PPIP5K2, DZIP3, DDX6, PDE6C, CTD-2561J22.2, MRE11, SLC25A36, ERI2, DGKH, CCNC, MAP4K5, INTS2, LTN1, TMEM33, HACE1, HNRNPU, CBR4,
POT1, ZNF300, ZFP30, PIAS2, SFPQ, AC008914.1, UBA6, NUFIP2, GPBP1, POLI, RUFY2, GXYLT1, ANGEL2, ZNF678, AACSP1, ARL6, CENPI, RBM12B, ACVR2B, CHIC1, RCHY1, MANEA, ZBTB44, TIGD7, HOOK3,
RC3H1, ZNF510, RP11-526D8.11, PUS7L, XPO1, HLTF, CHML, IFT80, TAS2R14, STAM2, ZBTB33, CERT1, RP11-64D22.1, ZCCHC4, MYSM1, ZNF37BP, ATF2, ERGIC2, ZNF326, THOC1, FAM76B, TRAPPC6B, KRIT1, ATRX, FBXO11,
APPBP2, B3GLCT, ZFP1, PEX3, ZNF770, GABPA, FAM13B, ZNF709, DCUN1D1, ZYG11B, AC007000.10, PCNX4, CCDC82, RP3-382I10.7, CCNJ, SMIM13, ZNF25, TMEM106B, PIK3C2A, EXOC5, AC026348.1, JMY, OXR1, CAPN7, PHIP,
ZNF253, ZFAND4, KPNA3, UBE3A, ZNF732, PGGT1B, MIB1, TLCD4-RWDD3, DCAF16, CRYZP1, HAUS6, FEZ2, GTF2A1, TTC14, TOGARAM1, ZNF92, ODR4, SMAD5, EPM2AIP1, GCFC2, SNX16, CLK4, HCFC2, CDC27, TIA1,
NEDD1, CPSF6, SMC5, KANSL1L, MAP3K2, SRSF10, TRNT1, RASA2, DHX36, IREB2, KTN1, TAF5, TRIM23, TAF1A, SUZ12, RWDD4, CNEP1R1, GPR137C, RAB11FIP2, PPP2R5E, LRRC40, AKAP11, CTD-2623N2.3, NHLRC2, ICE2,
THAP12, ZBTB6, PAN3, SMC6, CHORDC1, INSL4, EMC2, BRAF, CCNT1, NAA25, TRPC1, ALG6, ZNF721, RP11-210N13.1, PTPN4, HYCC2, PHF6, CLOCK, PCMTD1, CATSPERE, WDR35, RB1CC1, ZNF33B, U2SURP, GPR85,
DCUN1D4, FKTN, ZRANB2, SLC22A16, SLC30A6, DCLRE1A, FRS2, CREB1, RP13-210D15.8, MAP4K3, TUBE1, TMEM184C, SMARCA5, CDH12P2, STXBP3, ZNF33A, LEMD3, KLHL24, ZDHHC20, LARP4, NUP58, ZC3HAV1L, ZNF615, ZNF254, MYEF2,
BROX, TRUB1, ARPP19, SP4, PRPF39, TMEM123, EIF4E, ZNF184, C18orf54, CBFB, WDR36, ASB4, ZNF841, RNF138, DNA2, ZNF141, MIS18BP1, RFTN2, YTHDC2, AGL, PAXBP1, RGS17, CTD-2062F14.2, RP11-586E1.1, NKTR
